GO term: tRNA (guanosine(9)-N1)-methyltransferase activity
Species: Nakaseomyces glabratus CBS 138
Database: Gene Ontology annotations
Description: Catalysis of the reaction: guanosine9 in tRNA + S-adenosyl-L-methionine = H+ + N1-methylguanosine9 in tRNA + S-adenosyl-L-homocysteine.
Identifier: GO:0052905
Synonyms: tRNA (guanine(9)-N(1))-methyltransferase activity; tRNA (guanosine(9)-N(1))-methyltransferase activity; tRNA (guanosine(9)-N1-)-methyltransferase activity
Parent terms: is a tRNA (guanine) methyltransferase activity
Aspect: molecular function
Evidence codes: IEA electronic annotation

Genes annotated directly (1):
- CAGL0I07667g: enables, IEA
